Organism: Danio rerio
Source: ZFIN single-gene phenotypes, by affected structure or process
Aspect: biological process

Genes whose perturbation gives this phenotype (5):
- eomesa (eomesodermin homolog a): (process quality) eomesa<fh105/fh105> (AB) ZDB-PUB-111207-4
- her5 (hairy-related 5): (disrupted) WT + MO1-her5 ZDB-PUB-080414-12
- med12 (mediator complex subunit 12): (disrupted) med12<s435/s435> ZDB-PUB-080414-12; (disrupted) med12<s435/s435>; gz2Tg; gz4Tg; m1018Tg ZDB-PUB-080414-12
- mixl1 (Mix paired-like homeobox): (disrupted) mixl1<m425/m425> ZDB-PUB-021105-10
- sox32 (SRY-box transcription factor 32): (decreased process quality) rw0Tg + MO1-sox32 ZDB-PUB-130905-5

Phenotype: endodermal cell fate specification
The cell fate determination process that results in a cell becoming capable of differentiating autonomously into an endoderm cell in an environment that is neutral with respect to the developmental pathway; upon specification, the cell fate can be reversed.
Identifier: GO:0001714
Synonyms: endoderm cell fate specification
Parent terms: is a cell fate specification; part of endodermal cell fate commitment
